# SF3B1

Organism: Homo sapiens
Source: Harmonizome dataset Pathway Commons Protein-Protein Interactions
Set type: interacting protein
Association: protein-protein associations from low-throughput or high-throughput protein-protein interaction data
Measurement: association by data aggregation

splicing factor 3b, subunit 1, 155kDa. This gene encodes subunit 1 of the splicing factor 3b protein complex. Splicing factor 3b, together with splicing factor 3a and a 12S RNA unit, forms the U2 small nuclear ribonucleoproteins complex (U2 snRNP). The splicing factor 3b/3a complex binds pre-mRNA upstream of the intron's branch site in a sequence independent manner and may anchor the U2 snRNP to the pre-mRNA. Splicing factor 3b is also a component of the minor U12-type spliceosome. The carboxy-terminal two-thirds of subunit 1 have 22 non-identical, tandem HEAT repeats that form rod-like, helical structures. Alternative splicing results in multiple transcript variants encoding different isoforms. [provided by RefSeq, Jul 2008] (NCBI Entrez Gene Database, 23451)

Genes (2093):
TSR2, KIF21A, SMC1A, SMU1, RPL10, SF3A3, BSN, TMEM214, ARPC4, DNAJB1, LYAR, CHTF18, G3BP2, RACGAP1, MIDEAS, WDR26, FERMT3, EPRS1, CNN3, BAG4, CLTB, NDUFA5, FLII, EIF4B, ITPK1,
SUPT16H, ARF5, KRT75, MRPS35, SEC23B, MAP7, TUBA4A, INTS1, LASP1, KIF2A, LSM2, TFPI, TAF5L, CWC22, CLP1, SSB, KRT14, LMO7, COBLL1, THAP1, KPNA2, RAP2B, NDC80, MICU2, XRCC4,
NKRF, PRKACA, ARHGAP21, CCDC86, MPP2, HSP90AB1, MAP2, EZR, FUS, SLIRP, YAE1, FANCI, NCAPG, DMAP1, PKN2, CCT3, PCBP1, RO60, SRSF2, SLC25A1, RPS3A, SERBP1, PIM1, KANSL1, DYNC1LI1,
ZRANB2, MAP1S, GSTK1, DUT, SCYL2, PSMG1, RPS8, DLD, DDX20, GALE, SNW1, RRP1B, CLIC5, EIF5B, CALM1, SIN3A, NELFE, TRMT2A, SREK1, ETF1, PSMC3, PRKAA1, TEX15, DDX23, MTA3,
SFPQ, PSMB4, TMED9, ARPC3, OTUB1, EPB41L3, EXOSC6, ATP5F1B, PSMC4, TSLIG3B, MOB1A, CSDE1, TUBB4A, STAB1, ACTL6A, SMARCA1, NME4, RPA2, LIMS1, BUB1B, LDHB, DECR1, HNRNPA1, VPS26A, TP53BP1,
BAZ1B, BACH1, UBE2Q1, PPP1R10, EPB41L2, ACTR2, MED16, EWSR1, MPP1, PRKAB2, SMARCC1, MDN1, DNAJC13, MTREX, DDX42, MPG, ALDH1B1, CTSD, PSMD1, EGFR, TNPO1, MRPS2, FANCD2, XRCC6, NPM1,
SEPTIN7, MTFMT, BRF2, SEC24A, LGMN, NARF, PGAM5, KRT6B, TOPORS, PLOD1, DDX39B, EPPK1, MOV10, RPS2, SEPTIN9, GEMIN4, LSM3, STK4, OTUD4, EXOSC10, SEC23A, HP1BP3, NONO, NUF2, TAF9,
RPS7, SF1, CHD8, POLR1G, RRS1, SRRT, SDC3, PRRC2C, CWF19L1, SEC31B, PABPC1, RPL8, DBR1, SOX15, UBC, PSMB2, RBBP7, SMURF1, HMMR, SRP68, CCDC77, RAC1, PPP1R12A, DPY30, RAD50,
LSM4, BCAP31, DCPH1, S100A9, CCAR1, NOLC1, VAPA, YBX1, PCNA, DDX21, MRPS18B, PRKAA2, SDHB, CHERP, IQGAP1, USP39, HNRNPLL, CLNS1A, CCDC9, NIF3L1, PPP2R1A, G6PD, NBN, ZNF638, DCTN2,
RPS19, VASP, LENG9, SNRPC, ARF4, PHB2, GEMIN6, FIP1L1, MARK1, GEMIN2, KIF2C, RPS28, PIAS1, KIDINS220, SRSF7, RPL37, ARHGEF6, APBB1, HARS2, TWF1, BAG6, MRPL41, TARDBP, PABPC3, LRBA,
ARCN1, APOBEC3C, POLG, POP1, CCDC124, ARHGEF11, FTSJ3, PHF5A, AKAP8, DICER1, TARS1, FLOT2, PCCB, IQCB1, UMPS, RCOR1, KRT10, CHD1L, HNRNPCL1, RPL18A, SIRT7, DDX56, RPL5, PAXIP1, FHOD1,
CAMSAP2, GNB3, ATG12, NELFA, SMC4, RBM15, C18orf32, ULK3, RAD21, KIFBP, LYZ, CALR, SCN3A, CORO1C, CTNNA1, UTP23, CNOT12, LAS1L, HEBP2, IGF2BP2, PIP4K2A, CCT4, BRD7, MRPS14, PAFAH1B2,
TIA1, S100A8, NOB1, WIZ, MRPS23, SMNDC1, LGR4, RBM4, SNRNP35, EPS15, GSTO1, ITGB4, RRBP1, BMP2K, WEE1, BCL7C, COPA, EXOSC5, ACTR3, VTN, SSR3, HSP90AA1, EIF3M, EED, ARG1,
PLCD3, GCN1, FYTTD1, PPIH, AURKA, MAGED1, PFKP, EIF4A2, GDI2, EIF3B, SEC13, OLA1, PBXIP1, GTPBP10, PUS7, KARS1, TRA2B, CSTF1, CAND1, BRD8, SLC25A6, USP48, SHROOM3, MRPS17, GSPT1,
KRT16, ARHGAP17, ATP5PD, FDFT1, KPNB1, RNF17, MLKL, UTP3, KIF4A, CDK3, AMPD1, TUBB2A, MTDH, NHP2, DNAJC9, AKAP8L, PPM1B, ARHGEF12, ACACA, PAICS, CPSF1, TRIP13, LRRC1, SPTBN1, FAU,
DDX28, SRPK1, NDUFV2, AIFM1, PRPF31, YTHDF3, PPP1CA, AFDN, DHX29, NRG1, SART1, DIMT1, SRSF1, COPS5, ENO2, MAPKAPK2, NUP37, HBS1L, PDCD5, PCM1, CKAP5, NUP153, RBM39, TCOF1, MIF,
NRF1, MET, STX4, FBXL13, TMED2, POLD3, PSMA6, CROCC, GAK, SARS1, KRT24, RBM45, RPL36AL, SLC3A2, ARF1, MLH1, CAMK1D, POLR1F, RB1CC1, ACTC1, ENO1, SLC27A2, PSMB5, RCN1, KRT73,
PSPC1, APBB1IP, STK3, TUBA3E, TFAM, AFG2B, POLR3C, WDR18, KPNA1, TNK1, EIF4G2, IPO5, TAB1, UHRF1, FRG1, ACTN4, CHD3, TUBA1C, PSMD4, KIFC1, RNF130, SNAPC4, MAPK14, PSMD3, RPS6KA1,
GMPPA, RAP1B, CASC3, CRYBG1, IMMT, NECAP2, FKBP1A, ESYT1, SMARCA4, MICU1, RPL27A, MCM6, GTPBP4, NCAPD2, PSMB1, SAR1A, HADHB, DIS3, MARCKS, TRIM21, PSMA7, TBKBP1, PECR, PRKCZ, SNRNP48,
GLUD1, LUC7L2, SUMO1, MCM2, GABARAPL2, CSTF2, TIMM44, GSK3B, VPS45, LIN28B, SSR4, CDC40, AUH, GTF2E1, VPS35, PRDX1, NOC2L, MSH6, XPC, WAPL, RPL19, TTN, PUS7L, AFG2A, VPS51,
NSMAF, CHLSN, UFL1, ACTR1A, PDCD6IP, TGM2, MED4, DDX19A, DDX24, CLASP2, TUBB3, NAT10, KRT77, PRPF3, WRNIP1, HKDC1, RAB35, S100A7, ATM, SUB1, RNF2, ZW10, SUZ12, IMPDH2, DGAT2L7P,
TMEM33, ANXA11, MYL12B, SNU13, UTP14A, CDC20, RPL37A, SETX, UBD, HNRNPDL, KANK2, SEC61B, PRP4K, EEF1A2, ARFGEF2, ISY1, NACA, MORF4L1, DDX54, DARS2, MCM5, LLGL1, TENT4A, ACTG2, PDLIM7,
CTNNB1, SEC24B, RPS12, SLC25A3, PRPF6, RBM3, TF, SCAF1, BMS1, SRSF10, SRSF6, SGPL1, UBB, RPS20, CPSF7, HSPE1, CHTOP, MLF2, MRPS31, PSMD11, PPP1CC, SRSF5, ITGB1, RRP12, MRPL13,
KRT7, PSMA4, SLC25A5, DNAJB6, FEN1, LRP11, H2AX, HIRA, HNRNPL, TUBGCP2, ATR, ITGA5, MAPK8, LARP4, PRKCB, BUB1, G3BP1, CTPS1, LRWD1, PLRG1, PUS1, POLRMT, IDI1, PCMTD2, LRPPRC,
ASNS, AARS1, ZFP91, CNOT1, SPIN3, EHHADH, ALDOA, CHMP2A, KRT4, PRRC2A, EIF2S3, CTNND1, MSI2, MAGED2, PRKDC, H2AC1, PKN1, ZRSR2, NOP56, NIP7, PEG3, IPO9, VCL, EFTUD2, SRP54,
IKBKE, DHX9, COPG2, SUMO2, HAT1, HDAC6, KRT19, WRN, ITGA4, KYNU, ALYREF, STXBP3, KCNH2, LRRFIP2, INTS3, CPSF4, EIF2S1, FNIP1, RPLP0, TAF12, KCNAB1, PI4KA, NCAPH, PNN, PYGB,
RCN2, EIF4A1, U2AF2, IGF2R, DHX16, PKLR, RPS4Y2, MDM2, TP53, GAS7, FXR2, ADNP, ARRB2, SIK3, VPS36, ANAPC2, RPSA, ASAH1, STAG1, TAF15, YTHDF2, NOP14, BRCA1, DAZAP1, NAA15,
DCD, SF3B5, HUWE1, TMEM109, ZBTB7C, HLA-B, POFUT2, ANXA7, CLASP1, DEK, POLR2E, CDK12, RCBTB1, EIF3G, RFC3, PARP1, PPM1D, PELO, VCP, HSPB1, PNO1, CSNK1A1, HNRNPAB, NOP58, MRPS12,
RAB7A, TCP1, COMT, PGM2, GPC4, DARS1, EXOC1, CLIC1, RPS27, EIF4A3, TNFAIP2, NKTR, RAB11B, TPM1, NIPSNAP1, RARS2, MAGOH, PKM, EIF3K, RANGAP1, MLEC, ACTBL2, RPL32, LIMA1, SNRPD2,
SCRIB, SLC4A5, KLB, ASPH, FLNB, ABCF1, TRIM29, NOC4L, EXOC2, KRT18, DHCR7, KNL1, NDUFS3, TEFM, HNRNPA0, CSK, GRWD1, DYRK1A, RAB3GAP2, TNPO2, DAB2, NDUFA2, TUBA1B, NSDHL, CCNB1,
POLR2B, PCBD1, LGALS1, H2BC7, STK24, TAOK1, MRPS6, H1-0, SMCHD1, GTPBP1, TAGLN2, HSP90B1, ATAD3A, RANBP6, HEXIM1, SNRPA1, RPL26, CSTF3, STRAP, GMPS, RPLP1, NME1, GOLGA2, RPL38, GTF3C1,
SNRPN, PTBP2, SPATS2L, LSM12, RAD18, HSPA1L, RPS6KA6, CDC42EP1, EIF2S2, SUPV3L1, POLR3A, SNX2, PSMA5, ARPC5L, RSU1, EIF5, SLK, MCM3, SON, DOCK8, SMN2, SHMT2, AGBL1, SUPT4H1, CFAP410,
LARP1B, DIAPH1, PAXBP1, CDK2, IDH1, ZMAT5, RPS6, MYL6B, U2SURP, RXRB, DDX39A, DUS3L, DDX5, EXOSC1, DDX18, SF3A1, MACF1, NAA10, UBE2M, TSG101, KRR1, GVINP1, ZC3HAV1L, UBAP2L, SNRNP200,
ZYX, ABT1, PIMREG, DDX41, PYM1, IQGAP3, TRUB1, AHNAK, GTF2E2, IGF2BP1, CNN2, HSPA9, ACAA1, HNRNPA1L2, RPL13A, YTHDC2, GNA14, EHD1, WDFY3, EIF3C, SNAP23, NELFCD, WBP2, ATG7, CACYBP,
RBM27, USP15, NUDT1, EXOC3, BAG2, MSN, CNP, GYS1, SPIN1, ANAPC7, MCM4, RBMS1, RBM14, GIPC1, PIGK, SMC2, ATRX, COL17A1, ANP32A, GATAD2A, H2BC21, TUFM, HNRNPUL1, TUBA3C, SRPRB,
STK10, ZC3HAV1, VPS33A, SLC1A3, ATP5F1C, FLNC, COA6, RBBP4, RBM26, PPP2R2B, PRH2, NFIC, SNRNP40, PKP3, RACK1, SURF4, EEF1B2, ACTB, RFX1, EXOC4, MRPS22, UPF1, PTCD3, H1-5, HAUS7,
PIK3C2A, FARP1, BCAS2, CAPZA1, SUPT5H, TSLIG3A, PCK2, TRMT61A, FUBP3, FBXO22, LBR, ENAH, GNAI3, GAR1, SACK1D, TTLL12, DHX15, H2AC7, NOM1, ELP1, HMGA1, YLPM1, LRRC47, SRP72, GNL3,
PPP2R2D, DEPDC7, ETV6, PTGES3, PDIA3, NCOA7, MED1, DYNC1H1, SACK1H, TPM3, PABPN1, CAPG, TCERG1, RAB5C, RPS18, HDAC2, ATP6V1B2, SENP3, UNC45A, KMT2D, MAGEE2, CFLAR, PDE4D, LARS1, STAU1,
DNM1L, CAPRIN1, MARCKSL1, CPT1A, CAMKK2, HNRNPC, OXSR1, TUBB4B, PPP1R8, CRTAP, MYH2, SAP18, SUGP2, UBL4A, MRPS18C, RBM10, SPR, BZW2, TUBGCP4, RPL36, CCT5, TMX1, PWP1, PDXK, RPS6KA3,
ILK, DAP3, MRPS5, RFC5, CSTB, NUP210, FAF1, HNRNPR, SYK, FBL, IMP3, DNM2, TIMM50, DLST, YWHAZ, COPS3, GRPEL1, PAK1IP1, COPE, HADHA, PLOD3, AKAP1, NXF1, RPL29, RPL26L1,
MED12L, CRYZ, WDR77, PSMB3, ST13, POLD1, SRSF11, NUDT16L1, ECPAS, IFI16, NR2F6, BCLAF1, EIF4H, XPO5, RFC2, RPS26, RBMXL2, AP1B1, MARK3, GART, AHCY, ME2, FIS1, PSTPIP2, TARS2,
ATP5PO, CLTA, RPN1, RASAL3, MVP, ANXA1, PRDX2, STK33, RPL24, MKI67, C1QBP, RPS11, POLR2A, LAMA5, PRXL2A, MYL4, SSRP1, CDC14A, RPL3, CCNE1, YEATS4, TUBG1, HSPD1, PPIA, RPS23,
SRSF9, DDX47, COXFA4, SMARCA5, CHEK1, KBTBD6, NOP16, LDHA, KHDRBS1, SRRM2, ERCC1, UNC80, HDLBP, PTRH2, TEX10, SPEN, RNF149, KRT78, MAP2K2, KRT13, SET, CORO1B, YBEY, GRSF1, UBE2L3,
HNRNPUL2, ORC3, CCT8, CWC15, RBM12, RTRAF, NUDCD1, CKB, SDAD1, SMARCD1, GABARAP, SLTM, GNAS, TRMT112, MATR3, SERPINB12, FBXO6, ERH, SRSF3, PDCD7, NCOR2, SNRPF, CAMK2D, RPL14, FAM120A,
LDLRAP1, TUBB, CCT2, CDK2AP1, DLAT, LGALS7B, ABCF3, ZNF326, CELF1, METTL1, COLGALT1, DYNC1I2, CLPB, EIF4G1, LIG3, DDX19B, ACTN1, ADD1, MCF2L, AP2B1, DOCK5, MRPL15, NOC3L, USO1, PDAP1,
MRM1, RPS9, NSD2, HSPA7, U2AF1, RPL36A, SMAP2, RAN, ROCK2, PHF3, HSDL2, GARS1, PTBP1, MAPRE1, EDC4, CFL1, MYO1B, ATG4B, DAGLB, VARS2, PHKA2, TTK, DYNC1LI2, CALCOCO2, GAPDH,
UBA52, GPATCH11, MAP4, PHB1, SAP130, DTD1, STBD1, PCBP2, TK1, BUD31, POLR1A, FASN, RNMT, FERMT2, KRT6A, MOGS, AGO2, TFG, PCNT, ERAL1, SRI, C11orf58, FLNA, EIF5A, UGDH,
KLHL40, NARS2, CUL3, TUBB1, XIRP1, IDS, CMSS1, UBE2S, CAMK2G, SNRPE, TIMM13, EZH2, AP3D1, CIRBP, CAMSAP3, PLCB3, EEF1E1, FN1, CPSF3, MED14, DHX37, EHD4, YES1, DYNLL1, PDLIM5,
SNRPB2, ERI1, H4C6, PPP2CA, PDIA6, EPB41L1, TMOD3, ACIN1, KCNAB2, PPL, DST, GATAD2B, CAT, TNK2, NAA38, UPF2, AGRN, EML4, RPL22, SHC1, TUBB6, ZC3H4, SEH1L, ZC3HC1, ALDOC,
HSPA8, CHD4, POLR3E, THOC6, ZNF512B, CSE1L, MBD3, TOX4, EEF1D, TRIM25, TLN2, CSNK1E, TDRD5, PUM2, TRMT1L, RAE1, GTF2I, MAP3K11, GTF3C2, EEF1A1, AKR1C1, MRPS28, MRPL40, DDX17, BRIX1,
ZCCHC3, CDK5, RPL30, MPO, RPA1, SRSF12, PDCD10, ITCH, LUC7L, ARHGAP1, USP7, CPSF2, H1-1, CDK13, GSDME, MAGOHB, PRKAR2A, YWHAB, RPL23, DDX46, ETFA, RPL27, HSP90AA2P, SNIP1, MAP3K1,
NMT1, NARS1, MYO1C, H2BC13, CDK1, PNPLA6, RPS6KA4, CAVIN3, PDPK1, EMG1, MED12, XPOT, PRDX6, PCCA, SPINDOC, HELLS, DCTN1, BZW1, ZC3H14, TPX2, SIK2, COPG1, PYCR3, RPS21, INTS13,
H3-3A, ANXA2, NOP2, LARP1, PRKAG2, ACOX1, MAP1B, EPS8L2, RAB10, NUAK1, MARK4, NUMA1, AIMP2, DDR1, RTCA, EXOSC2, CAP1, SKIC8, METTL13, EIF2B4, SHOC2, KHSRP, H1-10, TFB2M, AP2A2,
ATP5F1D, TSN, MYH9, DHX8, DKC1, MPHOSPH10, HPSE, RPP30, DTYMK, DOCK1, CDKN2AIP, SMURF2, HSPA1B, IPO4, NOP9, CKAP4, CNDP2, H2AC4, POLD2, A1CF, CNOT3, HSPG2, TBC1D15, CCT6A, ATP2A2,
PDHB, SEPTIN2, MAGT1, GPS2, RPL28, EBNA1BP2, TBL2, IDH2, STAT1, INTS6, RPL10L, PRKAG1, PPIE, NSUN2, RPS4X, LONP1, LARP4B, NOP53, BANF1, ARID1A, SSUH2, PSME3, WWOX, EPB41, DDOST,
SCAF11, MAP3K14, EEF2, RPL12, ACAD9, MRPS9, DHX30, EIF4G3, ALDH3A2, USP10, DDX3X, GPKOW, ATAD3B, SUGT1, INPP4B, MYBBP1A, PPA1, HAX1, MRPS34, NELFB, NOP10, CDK7, PGK1, ERI2, HPRT1,
ZNF510, DDRGK1, ZFR, BAZ1A, SRPK2, KRT1, NQO2, SSBP1, FXR1, PLK1, PTK2B, YWHAH, EIF3I, EEA1, TRRAP, ABAT, SRP19, CLIC2, HSPH1, MAD1L1, TFIP11, EXOSC9, MYH10, ORC2, ENKD1,
EIF6, P4HB, SMARCE1, CAD, VRK1, MARS1, RECQL, DHX38, NEDD4, MYO15B, SEC24C, HNRNPD, TMED10, RPA3, DDX1, MRPL9, HDHD5, NCCRP1, DNAJB5, VPS33B, CUL5, MRE11, ARRB1, SDHA, CHCHD1,
ADD3, SACS, AP2M1, APC, MSH3, SEC22B, HNRNPK, DNAJC8, NPEPPS, AAK1, MAP3K7, LAMB2, NUP155, SF3A2, KTN1, PSMC1, OPA1, ERLIN2, NUDC, ARGLU1, FER, PBRM1, UBN1, COPB1, COPS6,
MGME1, HYOU1, ESF1, CPNE3, EPN1, VPS28, NUDT21, PSMD13, SNX12, UBTF, AP3B1, CAVIN1, DSC1, RUVBL2, BABAM1, CHUK, PABPC4, PHGDH, KRT17, CS, ELF2, PSMC2, RPS15, MAP4K4, DDX6,
CRNKL1, RBBP5, ZCCHC8, DPF2, YARS2, RPL13, ECT2, SCAF8, ARHGEF17, CAPZB, EXOSC4, DDX55, TBL1XR1, AIMP1, SYNCRIP, TANC2, MAP2K4, RBMX, RPL17, NFKB2, PICALM, PA2G4, YBX3, SF3B4, GOLGB1,
PUM3, MTHFD1L, KDM1A, CBX3, AZI2, KEAP1, TTC33, CDC16, RIF1, GTF2B, GNL2, RPL7, ATP5F1A, DYRK1B, RPL15, SRRM1, PRPF40A, CDC42, RPL35, PRPF8, PEG10, DDX50, NFATC2IP, PRKCD, GRIA4,
PPIG, MRTO4, TRIM28, WDR33, GLA, POP4, RPL4, RCC2, BROX, PIK3R4, KRT2, HNRNPU, USP24, NCBP1, STK38, RPS5, H1-4, SMAD1, RPS24, TNIK, EXOC5, UBE2N, INTS12, POLR2H, DHX57,
P4HA2, NUP107, ZC3H15, GPATCH4, DOCK2, MRPS11, PARVA, HLTF, GPC6, TFRC, TPI1, GPRC5A, BTAF1, MYL6, TUBA1A, PRMT5, RPL23A, WBP4, LIN7C, ANAPC1, GFAP, HEXIM2, SF3B3, EIF3E, PFKM,
PRPF4, EXOC7, RARS1, CUL1, ITGAV, EIF2D, MTA2, TJP1, PRCC, RFC1, SART3, BBS9, NSUN5, IGF2BP3, RAVER1, DGKE, TRMT6, GEMIN5, NME2, H1-3, STAT3, NR2C2, RPL35A, TANK, RBM8A,
PLEC, EIF3D, RPL11, APOB, RSL1D1, MAP2K3, TOE1, KCTD12, PPM1A, FAM110B, IL7R, SF3B2, ARFIP1, WDR1, H2AZ2, RRP36, BCKDHA, H3-4, LRRC40, ARL2, NSF, PCF11, PPFIA1, MDH2, CTCF,
PAK4, LMNA, HMGB2, EIF2AK4, CBR3, DIAPH3, LSM1, TGM3, CNBP, EEFSEC, SNRNP70, YTHDC1, SIPA1, TRIM33, LCP1, RPL10A, RPS15A, IQGAP2, HNRNPA3, H2BC11, RPS13, NIBAN2, TXN, BUB3, EIF4E,
CLTC, SNRPD1, CCNT1, RDX, MYC, RPS25, MRPS27, RING1, SRP14, PURA, HNRNPH2, DHCR24, STON2, CCT7, HNRNPH3, DYNLL2, LSM14B, THUMPD1, HDAC1, JUP, NCOR1, RUVBL1, NDUFA9, DGKZ, DNAH1,
PRKCSH, CTTN, ATIC, HSD17B4, BYSL, YWHAE, POLR2D, AQR, TUBA8, COPB2, MORF4L2, RPL21, HNRNPM, PRPS2, CDK4, RCC1, UBA5, THEM6, CDC23, NOA1, HACD3, LSM14A, SMC3, S100A10, NAP1L1,
GULP1, RALY, LSM7, MARK2, RPS3, FERMT1, TBK1, MRPS7, PTBP3, PRMT1, WDR5, FASTKD2, RBM5, FLOT1, SCAF4, POLDIP3, GTF3C4, ADGRV1, NF1, ARR3, PRKCA, NAT8B, CDK9, UTRN, H2BC17,
CAPZA2, GTF3C3, PFKFB3, TCF20, SMARCAD1, HIP1R, EMD, RPS14, MAP2K7, SAG, EHMT1, RPS6KB2, TOP1, CAPN1, THOC2, STOM, RPS29, PRPF19, RPL7A, ACO2, NOL8, XRN2, TMEM160, PPID, EIF3F,
PPP2R1B, LUC7L3, UBR5, H2BC12L, RPS17, SYNE1, HARS1, HEBP1, SAFB2, POGZ, THBS1, FAR1, RFC4, ILF2, CHD7, COL8A1, DHRS2, QARS, MRPL48, CLINT1, BRD2, AXIN1, NACC1, EIF3L, POLR1C,
NEK9, CDC73, POLR2C, POLR1B, DHX36, HNRNPH1, PSMD12, MRPS26, TECR, TRIM24, BID, RNH1, CDC5L, DIDO1, DRG1, HIC2, SRPRA, KIF11, ERCC6L, ATG3, PAK1, EIF3A, MTHFD1, NUCLEOLIN, HSD17B10,
TPR, H2AC21, MRPS15, PDIA4, NR2F2, YWHAQ, TLN1, DDX3Y, NCAPD3, INTS8, IK, FGFBP1, CCDC88C, HNRNPA2B1, YWHAG, SMARCB1, MRPL18, LAD1, HS2ST1, TJP2, RPLP2, AP2A1, ANP32B, CDK17, KRT9,
RFX5, DNAAF4, SPTAN1, PELP1, POTEKP, PUM1, BRD4, POF1B, LEO1, MRPL11, PSMD6, DSP, PGD, ATP5PB, NUP93, ESR1, GOT1, PARVB, VPS13D, HSPA6, CLPX, KRT8, RBM22, SMARCC2, HRNR,
LSM6, ARHGEF2, RIOK1, ASF1B, RPL31, KTI12, THOC1, STAG2, LRRC59, SNUPN, POLE, C8orf33, TNRC6B, TMTC2, ARAP1, NUFIP2, ASF1A, ALB, ELAVL1, CSN2, HTATSF1, STIP1, CLTCL1, ACOT8, POP5,
DNAJC10, RPL7L1, TOP2A, PUF60, RNF32-DT, ZC3H11A, KRT5, MRPL12, AP3B2, SNRPB, RPS10, SMAD9, ZNFX1, DNAJA1, MSH2, SUMO3, XAB2, PSMC5, HNF4A, RBM28, HMGB3, GUF1, BOLA2, APEX1, GPI,
KRT31, VIPAS39, RPS4Y1, SNRPD3, CSNK2B, CDC27, NHERF1, PSMG2, ABCD3, PES1, SNRPG, ARHGEF1, NPLOC4, RAP2C, ATP1A2, GLRX3, QKI, NIPSNAP2, SERPINB4, IPO7, GRB7, PRKCI, PSMB6, HNRNPF, GANAB,
CCDC97, SRP9, HSPA4, SNRPA, CBS, CSNK2A1, CSNK1D, FMR1, API5, CNOT10, FLG2, TRA2A, DDX27, TOP2B, CPSF6, MYOCD, TSLIG2, RPS16, KRT71, SFN, EIF3H, DSG1, COPRS, ESYT2, SEC16A,
CTSA, ANLN, FUBP1, POLR3D, SYMPK, ACOT13, TTC9C, ILF3, RAB1A, RNPC3, DDB2, LAGE3, VIM, TKT, CSNK1A1L, THRAP3, TRAP1, RPN2, TSR1, UCHL5, RAB11FIP5, FARSB, HDAC5, SQSTM1, P3H1,
NIPBL, NAPG, DLX4, NUP88, NAPA, MRPS16, GCFC2, HSPA12A, SFI1, SND1, KRT15, FLCN, PFN1, KIF27, NSRP1, YY1, SRSF8, NUSAP1, RNPS1, TMPO, MAPK1, RPP38, KRT6C, KYAT3, PFKL,
OGT, HERC1, PSMD2, GSN, POLR2I, LGALS3BP, TRIP12, CARD10, DBN1, RPF2, EEF1G, BUD23, RANBP2, NUP205, LSG1, RBM7, MELK, SMAD5, PSMA2, RBM17, ACLY, DDB1, PAK5, GSK3A, HSPA5,
GSTP1, ZNF787, ARF6, KRT80, HDAC3, XPO6, ASCC3, IARS1, TIAL1, ACOT9, AURKB, PRDX4, PDF, PARP4, CPNE1, RPL6, RBM42, ATXN2L, ERG, XRCC5, AGO1, ZC3H13, CENPF, GTF3C5, XPO1,
SMARCA2, FSCN1, RPL18, PSMC6, H1-2, PRKAB1, PPIL4, HMGB1, TRPV4, RRP1, C19orf53, CELF2, RBM19, RTCB, PRDX3, TUBGCP3, SRSF4, BLM

Link: http://www.ncbi.nlm.nih.gov/gene/23451
